TG(22:1(13Z)/24:1(15Z)/18:3(9Z,12Z,15Z))
Homo sapiens, Harmonizome dataset HMDB Metabolites of Enzymes

Link: http://www.hmdb.ca/metabolites/HMDB51656
Set type: metabolite
Association: protein-metabolite associations by manual literature curation
Measurement: association by literature curation

Genes (34):
- APOA1 (apolipoprotein A1)
- APOA4 (apolipoprotein A4)
- APOA5 (apolipoprotein A5)
- APOB (apolipoprotein B)
- APOC3 (apolipoprotein C3)
- APOE (apolipoprotein E)
- CD36 (CD36 molecule (CD36 blood group))
- CEL (carboxyl ester lipase)
- CES1 (carboxylesterase 1)
- CETP (cholesteryl ester transfer protein)
- CPT1A (carnitine palmitoyltransferase 1A)
- CPT1B (carnitine palmitoyltransferase 1B)
- CPT2 (carnitine palmitoyltransferase 2)
- DGAT1 (diacylglycerol O-acyltransferase 1)
- DGAT2 (diacylglycerol O-acyltransferase 2)
- LIPA (lipase A, lysosomal acid type)
- LIPC (lipase C, hepatic type)
- LIPE (lipase E, hormone sensitive type)
- LIPF (lipase F, gastric type)
- LIPG (lipase G, endothelial type)
- LPL (lipoprotein lipase)
- MGLL (monoglyceride lipase)
- MOGAT1 (monoacylglycerol O-acyltransferase 1)
- MOGAT2 (monoacylglycerol O-acyltransferase 2)
- MOGAT3 (monoacylglycerol O-acyltransferase 3)
- MTTP (microsomal triglyceride transfer protein)
- P4HB (prolyl 4-hydroxylase subunit beta)
- PLB1 (phospholipase B1)
- PNLIP (pancreatic lipase)
- PNLIPRP1 (pancreatic lipase related protein 1)
- PNLIPRP2 (pancreatic lipase related protein 2 (gene/pseudogene))
- PNPLA3 (patatin like domain 3, 1-acylglycerol-3-phosphate O-acyltransferase)
- PNPLA4 (patatin like domain 4, phospholipase and triacylglycerol lipase)
- SLC27A1 (solute carrier family 27 member 1)
